Organism: Homo sapiens
Source: Probes & Drugs

Targets (17):
- ALDH1A1 (aldehyde dehydrogenase 1 family member A1): biochemical pActivity 4.4
- ALOX12 (arachidonate 12-lipoxygenase, 12S type): biochemical pActivity 5.35
- APEX1 (apurinic/apyrimidinic endodeoxyribonuclease 1): biochemical pActivity 4.4
- CHRM1 (cholinergic receptor muscarinic 1): agonist; biochemical pActivity 5.1; cellular pActivity 4.91
- CHRM2 (cholinergic receptor muscarinic 2): agonist; biochemical pActivity 6.8; cellular pActivity 6.97
- CHRM3 (cholinergic receptor muscarinic 3): agonist; biochemical pActivity 5.1; cellular pActivity 5.75
- CHRM4 (cholinergic receptor muscarinic 4): agonist; biochemical pActivity 5.2
- CHRM5 (cholinergic receptor muscarinic 5): biochemical pActivity 5.92
- CYP2D6 (cytochrome P450 family 2 subfamily D member 6 (gene/pseudogene)): biochemical pActivity 5.4
- LEF: biochemical pActivity 4.9
- LMNA (lamin A/C): biochemical pActivity 4.7
- MAPK1 (mitogen-activated protein kinase 1): biochemical pActivity 5.4
- NFKB1 (nuclear factor kappa B subunit 1): biochemical pActivity 4.55
- NFO: biochemical pActivity 6.1
- PMP22 (peripheral myelin protein 22): biochemical pActivity 5.52
- PTPN11 (protein tyrosine phosphatase non-receptor type 11): biochemical pActivity 4.9
- TSHR (thyroid stimulating hormone receptor): biochemical pActivity 5.85

Compound: [3H]oxotremorine-M
